Relations of Saccharomyces cerevisiae COX10 in curated interaction databases, through Pathway Commons

COX10 interacts with CCR4 (BioGRID) [PMID 29158339]; COX15 (BioGRID) [PMID 19841065].